Organism: Homo sapiens
Source: Human Protein Atlas (part 1 of 2)

Genes (832):
- A1CF: (tissue enriched, 13941965.8 Intensity)
- AADAC: (tissue enriched, 76546557.5 Intensity)
- AADAT: (tissue enriched, 865652.1 Intensity)
- AASS (aminoadipate-semialdehyde synthase): (tissue enriched, 202640255.5 Intensity)
- ABAT: (group enriched, 381503238.6 Intensity)
- ABCB10: (group enriched, 20957855.3 Intensity)
- ABCB11: (tissue enriched, 11407569.1 Intensity)
- ABCB4: (tissue enriched, 107298.4 Intensity)
- ABCC6: (tissue enhanced, 1893442.7 Intensity)
- ABCD4: (group enriched, 1292915.4 Intensity)
- ABCG5: (tissue enriched, 41896.2 Intensity)
- ABCG8: (tissue enriched, 13050154.8 Intensity)
- ABHD15: (tissue enriched, 5033016.4 Intensity)
- ABHD2: (group enriched, 1211241.9 Intensity)
- ABHD3 (abhydrolase domain containing 3, phospholipase): (group enriched, 77720.5 Intensity)
- ACAA1: (tissue enriched, 206827889.7 Intensity)
- ACAA2: (group enriched, 1071219273.9 Intensity)
- ACACB: (group enriched, 32295021.7 Intensity)
- ACAD11: (group enriched, 30211932.5 Intensity)
- ACADS: (tissue enhanced, 187112414.7 Intensity)
- ACADSB: (tissue enriched, 292954924.4 Intensity)
- ACAT2: (group enriched, 248922512.6 Intensity)
- ACBD4: (tissue enriched, 328458.2 Intensity)
- ACBD5: (tissue enhanced, 16281386.5 Intensity)
- ACMSD: (group enriched, 5934990.6 Intensity)
- ACO1: (tissue enhanced, 416524246.0 Intensity)
- ACOT1: (tissue enriched, 742689.9 Intensity)
- ACOT12: (tissue enriched, 4631873.1 Intensity)
- ACOT4: (tissue enriched, 1420934.3 Intensity)
- ACOX1 (acyl-CoA oxidase 1): (tissue enriched, 58394914.8 Intensity)
- ACOX2: (tissue enriched, 172470001.9 Intensity)
- ACP2 (acid phosphatase 2, lysosomal): (tissue enhanced, 41225338.8 Intensity)
- ACP5: (tissue enhanced, 6125966.7 Intensity)
- ACSF2: (tissue enhanced, 32153716.4 Intensity)
- ACSL1: (tissue enriched, 551915842.4 Intensity)
- ACSL5: (group enriched, 156414197.2 Intensity)
- ACSM2A: (group enriched, 13221689.7 Intensity)
- ACSM2B: (tissue enriched, 261411464.2 Intensity)
- ACSM3 (acyl-CoA synthetase medium chain family member 3): (group enriched, 16867764.6 Intensity)
- ACSM5: (tissue enriched, 57674210.2 Intensity)
- ACSS2: (tissue enhanced, 30169987.8 Intensity)
- ACSS3: (tissue enhanced, 37863887.0 Intensity)
- ACY1: (group enriched, 1153417166.2 Intensity)
- ADAMTS1 (ADAM metallopeptidase with thrombospondin type 1 motif 1): (group enriched, 1329475.5 Intensity)
- ADCK5: (group enriched, 167996.9 Intensity)
- ADGRG6: (group enriched, 3372244.8 Intensity)
- ADH1A: (tissue enhanced, 164432749.7 Intensity)
- ADH1B: (tissue enriched, 4942934337.1 Intensity)
- ADH1C: (tissue enriched, 535322293.2 Intensity)
- ADH4: (tissue enriched, 1659068834.2 Intensity)
- ADH6 (alcohol dehydrogenase 6 (class V)): (tissue enriched, 343808433.9 Intensity)
- ADH7: (group enriched, 4224972.9 Intensity)
- ADHFE1: (group enriched, 51712917.8 Intensity)
- ADI1: (tissue enhanced, 86365688.7 Intensity)
- ADK: (tissue enriched, 127497312.9 Intensity)
- AFMID: (tissue enhanced, 46039895.2 Intensity)
- AGL (amylo-alpha-1,6-glucosidase and 4-alpha-glucanotransferase): (group enriched, 913339194.0 Intensity)
- AGMAT: (group enriched, 180942305.4 Intensity)
- AGMO: (tissue enriched, 2201318.4 Intensity)
- AGXT: (tissue enriched, 484375116.1 Intensity)
- AGXT2: (group enriched, 90583733.5 Intensity)
- AIG1: (tissue enriched, 19213.4 Intensity)
- AIRIM: (group enriched, 766729.6 Intensity)
- AK2: (group enriched, 218471803.0 Intensity)
- AK4: (tissue enhanced, 183497685.0 Intensity)
- AKR1C2: (tissue enhanced, 190935173.3 Intensity)
- AKR1C3: (tissue enhanced, 258071781.0 Intensity)
- AKR1C4: (tissue enriched, 130334228.7 Intensity)
- AKR1D1 (aldo-keto reductase family 1 member D1): (group enriched, 48768077.0 Intensity)
- AKR7A3: (tissue enriched, 441667324.9 Intensity)
- ALAS1 (5'-aminolevulinate synthase 1): (tissue enriched, 1831136.1 Intensity)
- ALDH1A1: (group enriched, 2178298988.1 Intensity)
- ALDH1B1: (tissue enhanced, 106345810.1 Intensity)
- ALDH1L1: (tissue enriched, 1770350854.5 Intensity)
- ALDH1L2: (tissue enriched, 926386744.3 Intensity)
- ALDH2: (tissue enriched, 1950903673.0 Intensity)
- ALDH3A2: (tissue enhanced, 148994703.0 Intensity)
- ALDH4A1: (group enriched, 857693272.6 Intensity)
- ALDH5A1: (group enriched, 161241726.3 Intensity)
- ALDH6A1: (tissue enhanced, 787681983.6 Intensity)
- ALDH7A1: (tissue enhanced, 413888163.8 Intensity)
- ALDH8A1: (tissue enriched, 110115214.3 Intensity)
- ALDOB: (group enriched, 3822346279.6 Intensity)
- ALG14 (ALG14 UDP-N-acetylglucosaminyltransferase subunit): (group enriched, 24631.2 Intensity)
- ALG8: (group enriched, 280156.8 Intensity)
- ALLC: (group enriched, 29482.5 Intensity)
- ALOX12B: (tissue enhanced, 63921865.7 Intensity)
- AMACR: (group enriched, 17844291.9 Intensity)
- AMDHD1: (tissue enriched, 31964359.7 Intensity)
- AMFR: (group enriched, 3348118.5 Intensity)
- AMT: (tissue enhanced, 16475295.4 Intensity)
- ANAPC15 (anaphase promoting complex subunit 15): (group enriched, 169241.4 Intensity)
- ANGPTL3: (tissue enriched, 1957341.7 Intensity)
- ANGPTL8: (group enriched, 20140.8 Intensity)
- ANKK1: (group enriched, 3249223.6 Intensity)
- ANKRD12: (tissue enriched, 898316.8 Intensity)
- ANKRD49: (tissue enhanced, 14910234.8 Intensity)
- ANXA9 (annexin A9): (tissue enhanced, 1271436.7 Intensity)
- AOX1: (tissue enriched, 815347010.7 Intensity)
- APOA5: (group enriched, 9197986.7 Intensity)
- APOC2: (tissue enhanced, 115904036.0 Intensity)
- AQP9 (aquaporin 9): (tissue enriched, 1233709.5 Intensity)
- AR: (group enriched, 84116.9 Intensity)
- ARG1: (tissue enhanced, 1325626432.1 Intensity)
- ARHGAP9: (tissue enriched, 21749620.4 Intensity)
- ARMC6: (group enriched, 4202864.5 Intensity)
- ARSD: (group enriched, 1380472.0 Intensity)
- ARSL: (group enriched, 25690480.9 Intensity)
- ART4: (group enriched, 2381359.8 Intensity)
- AS3MT (arsenite methyltransferase): (group enriched, 6991199.1 Intensity)
- ASGR1: (tissue enriched, 83233213.9 Intensity)
- ASGR2: (tissue enriched, 22176111.8 Intensity)
- ASL: (tissue enriched, 802825529.2 Intensity)
- ASPDH (aspartate dehydrogenase domain containing): (group enriched, 153798861.1 Intensity)
- ASPG: (group enriched, 8023851.3 Intensity)
- ASS1: (tissue enriched, 1333875014.3 Intensity)
- ATP11C: (tissue enhanced, 8534530.2 Intensity)
- ATP5MJ: (tissue enhanced, 4446635.1 Intensity)
- ATP7B: (tissue enriched, 18038.4 Intensity)
- ATP8B3: (group enriched, 252581.2 Intensity)
- AURKAIP1: (group enriched, 765826.6 Intensity)
- BAAT: (tissue enriched, 143180475.2 Intensity)
- BBOX1: (group enriched, 26151205.2 Intensity)
- BCKDK (branched chain keto acid dehydrogenase kinase): (tissue enhanced, 26541255.9 Intensity)
- BCO2: (group enriched, 38668301.4 Intensity)
- BDH1: (tissue enhanced, 101544787.3 Intensity)
- BET1: (group enriched, 5051969.1 Intensity)
- BHMT: (tissue enriched, 1976719311.2 Intensity)
- BHMT2: (group enriched, 109704839.7 Intensity)
- BID: (tissue enhanced, 32802371.8 Intensity)
- BOP1: (tissue enhanced, 1999776.0 Intensity)
- BPHL: (group enriched, 44327982.3 Intensity)
- BRIP1: (tissue enriched, 6351060.0 Intensity)
- BTN1A1: (group enriched, 492988.5 Intensity)
- C19orf53: (group enriched, 1008623.8 Intensity)
- C1orf226: (tissue enriched, 18944.4 Intensity)
- C1orf53: (tissue enriched, 220087.2 Intensity)
- C2orf72 (chromosome 2 open reading frame 72): (group enriched, 4682035.4 Intensity)
- C6orf120: (tissue enriched, 9354159.9 Intensity)
- C8orf82: (tissue enhanced, 6953290.8 Intensity)
- CA14: (tissue enriched, 18245166.8 Intensity)
- CA5A: (tissue enriched, 8297367.3 Intensity)
- CACFD1: (tissue enriched, 15078.2 Intensity)
- CARHSP1: (tissue enriched, 275930739.8 Intensity)
- CARMIL3: (tissue enriched, 576944.9 Intensity)
- CASP3: (tissue enhanced, 14434052.4 Intensity)
- CBFA2T3: (tissue enriched, 1950708.2 Intensity)
- CBLN1: (tissue enriched, 4835847.0 Intensity)
- CBR4: (tissue enhanced, 19224023.9 Intensity)
- CBS (cystathionine beta-synthase): (tissue enhanced, 110349427.0 Intensity)
- CCDC126: (group enriched, 158973.1 Intensity)
- CCDC150: (tissue enriched, 456036.8 Intensity)
- CD200R1: (group enriched, 555948.8 Intensity)
- CDA: (group enriched, 4492839.4 Intensity)
- CDAN1: (group enriched, 88112.6 Intensity)
- CDNF: (group enriched, 927847.4 Intensity)
- CDO1: (tissue enriched, 8311010.7 Intensity)
- CEACAM1: (tissue enhanced, 40999584.7 Intensity)
- CEBPA: (group enriched, 795573.4 Intensity)
- CEP41 (centrosomal protein 41): (group enriched, 4038030.2 Intensity)
- CERS2: (tissue enhanced, 8823446.7 Intensity)
- CERS4: (group enriched, 1235042.2 Intensity)
- CES1: (tissue enriched, 3098626102.5 Intensity)
- CES2: (tissue enhanced, 361521867.4 Intensity)
- CES3 (carboxylesterase 3): (group enriched, 699470.1 Intensity)
- CFHR5: (group enriched, 1634344.8 Intensity)
- CHCHD4: (group enriched, 61195668.5 Intensity)
- CHN2: (group enriched, 777139.1 Intensity)
- CHST13: (tissue enriched, 238954.1 Intensity)
- CIAO2A: (tissue enriched, 7761829.7 Intensity)
- CIAO3: (tissue enhanced, 2581853.5 Intensity)
- CIDEB: (tissue enriched, 1580003.5 Intensity)
- CINP: (tissue enhanced, 2323312.2 Intensity)
- CISD3: (tissue enriched, 1108741.1 Intensity)
- CLDN1: (tissue enriched, 9638.2 Intensity)
- CLEC16A: (tissue enriched, 520696.7 Intensity)
- CLEC1B: (group enriched, 596463.9 Intensity)
- CLN3: (group enriched, 11945.3 Intensity)
- CLRN3: (tissue enriched, 837357.7 Intensity)
- CLYBL: (group enriched, 35159269.5 Intensity)
- CMBL: (tissue enhanced, 640537833.3 Intensity)
- CMC2: (group enriched, 5281112.3 Intensity)
- CMC4: (group enriched, 5225176.4 Intensity)
- CMTM6: (group enriched, 466413.1 Intensity)
- COA1: (tissue enhanced, 7899536.5 Intensity)
- COIL: (group enriched, 399439.3 Intensity)
- COL20A1: (tissue enriched, 10276574.4 Intensity)
- COLEC11 (collectin subfamily member 11): (group enriched, 4910386.7 Intensity)
- COX14: (group enriched, 1766849.1 Intensity)
- COX16: (tissue enhanced, 1672033.4 Intensity)
- COX20: (tissue enhanced, 2664544.3 Intensity)
- CPQ: (group enriched, 41871690.4 Intensity)
- CPS1: (tissue enriched, 6202872108.8 Intensity)
- CPSF2: (group enriched, 8452622.0 Intensity)
- CPT2 (carnitine palmitoyltransferase 2): (tissue enhanced, 82943304.1 Intensity)
- CRB3: (group enriched, 2508324.2 Intensity)
- CRCP: (group enriched, 242227.7 Intensity)
- CREB3L3: (tissue enriched, 96500.7 Intensity)
- CROT: (tissue enhanced, 1186690.6 Intensity)
- CRP: (tissue enriched, 6176762.4 Intensity)
- CRYBG2: (tissue enriched, 7684.3 Intensity)
- CRYL1: (tissue enhanced, 246966232.5 Intensity)
- CSF3R: (tissue enriched, 2708934.0 Intensity)
- CTH: (tissue enriched, 360228086.5 Intensity)
- CTSF: (tissue enhanced, 7864047.6 Intensity)
- CTU2: (tissue enriched, 32980286.7 Intensity)
- CYB5A: (group enriched, 1958856379.8 Intensity)
- CYP1A1: (tissue enriched, 1971.5 Intensity)
- CYP1A2: (tissue enriched, 130239496.5 Intensity)
- CYP27A1: (tissue enriched, 67693188.8 Intensity)
- CYP2A6: (tissue enriched, 198217204.1 Intensity)
- CYP2B6: (tissue enriched, 9447489.7 Intensity)
- CYP2C18: (tissue enriched, 985121.7 Intensity)
- CYP2C19: (tissue enriched, 9322403.2 Intensity)
- CYP2C8: (tissue enriched, 161800692.1 Intensity)
- CYP2C9: (tissue enriched, 245985434.6 Intensity)
- CYP2D6: (tissue enriched, 123612393.7 Intensity)
- CYP2E1: (tissue enriched, 246472283.0 Intensity)
- CYP2J2: (tissue enriched, 4381430.9 Intensity)
- CYP39A1: (tissue enriched, 7837.3 Intensity)
- CYP3A4: (tissue enriched, 110494763.1 Intensity)
- CYP3A5: (tissue enriched, 26111074.3 Intensity)
- CYP3A7: (tissue enriched, 1106973.4 Intensity)
- CYP4A11: (tissue enriched, 109511274.9 Intensity)
- CYP4A22 (cytochrome P450 family 4 subfamily A member 22): (tissue enriched, 71367.5 Intensity)
- CYP4F11: (tissue enriched, 60742753.2 Intensity)
- CYP4F12: (tissue enriched, 2142110.0 Intensity)
- CYP4F2: (tissue enriched, 142781018.7 Intensity)
- CYP4F22: (tissue enriched, 390643.5 Intensity)
- CYP4F3: (tissue enriched, 6353630.8 Intensity)
- CYP4V2: (tissue enriched, 1834487.4 Intensity)
- CYP51A1: (tissue enhanced, 15086214.4 Intensity)
- CYP7A1: (tissue enriched, 386591.3 Intensity)
- CYP8B1: (tissue enriched, 29169277.3 Intensity)
- DAO: (group enriched, 48442911.4 Intensity)
- DCC: (tissue enriched, 1871289.7 Intensity)
- DCXR: (group enriched, 1013247417.3 Intensity)
- DDO: (tissue enriched, 355353.6 Intensity)
- DECR2: (tissue enriched, 25380617.9 Intensity)
- DGAT2: (tissue enriched, 336540.5 Intensity)
- DGUOK: (tissue enhanced, 4402668.2 Intensity)
- DHCR24: (group enriched, 7179836.0 Intensity)
- DHFR: (group enriched, 3984922.3 Intensity)
- DHRS1: (tissue enriched, 44898939.5 Intensity)
- DHRS3: (group enriched, 4663735.3 Intensity)
- DHRS4: (group enriched, 58824261.6 Intensity)
- DHTKD1: (group enriched, 36456962.9 Intensity)
- DICER1: (group enriched, 2547208.6 Intensity)
- DIO1: (tissue enriched, 597193.7 Intensity)
- DMGDH: (tissue enriched, 196215699.7 Intensity)
- DNAJC14: (group enriched, 10382.7 Intensity)
- DNAJC25: (tissue enriched, 2404905.0 Intensity)
- DPY19L4: (group enriched, 16694.8 Intensity)
- DPYD: (tissue enhanced, 39108421.6 Intensity)
- DPYS: (tissue enriched, 323527270.6 Intensity)
- DUS1L: (group enriched, 6523.1 Intensity)
- DUS2: (tissue enriched, 3484655.7 Intensity)
- DZANK1: (group enriched, 1429007.6 Intensity)
- EBP: (tissue enhanced, 2208189.3 Intensity)
- ECH1: (group enriched, 409188957.4 Intensity)
- ECHDC2: (tissue enriched, 220322900.5 Intensity)
- ECHDC3: (group enriched, 108047959.9 Intensity)
- ECHS1: (group enriched, 1033045571.1 Intensity)
- ECI2: (tissue enhanced, 65385572.5 Intensity)
- EDEM2: (group enriched, 212843.9 Intensity)
- EHHADH: (tissue enriched, 777844044.5 Intensity)
- EI24: (group enriched, 1513098.8 Intensity)
- ELFN1: (group enriched, 364867.4 Intensity)
- ENTPD5: (tissue enriched, 53502139.1 Intensity)
- ENTPD8 (ectonucleoside triphosphate diphosphohydrolase 8): (group enriched, 184343.0 Intensity)
- EPHA2: (group enriched, 4523042.9 Intensity)
- EPHX1 (epoxide hydrolase 1): (group enriched, 1429003240.7 Intensity)
- EPHX2: (tissue enhanced, 340417039.6 Intensity)
- ERCC6L2: (tissue enriched, 185868.5 Intensity)
- ERICH5: (tissue enhanced, 6039042.9 Intensity)
- ESPN: (group enriched, 4147291.5 Intensity)
- ESRP2: (group enriched, 1327934.3 Intensity)
- ESRRA: (tissue enriched, 5900.2 Intensity)
- ETFDH: (group enriched, 143872356.8 Intensity)
- ETNPPL: (group enriched, 1500134.1 Intensity)
- EVA1A (eva-1 homolog A, regulator of programmed cell death): (tissue enhanced, 2189989.7 Intensity)
- EVC2 (EvC ciliary complex subunit 2): (tissue enriched, 721299.9 Intensity)
- EVI5: (group enriched, 95117.7 Intensity)
- EXOC3L4: (group enriched, 1157449.7 Intensity)
- EXOSC10: (tissue enhanced, 8423623.5 Intensity)
- FABP1: (tissue enriched, 4167857595.3 Intensity)
- FAH: (tissue enriched, 384131680.3 Intensity)
- FAHD2A: (tissue enhanced, 96097917.6 Intensity)
- FAM13A: (group enriched, 9772.9 Intensity)
- FAM185A: (tissue enhanced, 758854.0 Intensity)
- FAM186B: (group enriched, 51940356.5 Intensity)
- FAM20C: (group enriched, 1237534.4 Intensity)
- FAM241A: (group enriched, 447485.9 Intensity)
- FASN: (tissue enriched, 2006681020.4 Intensity)
- FBN3: (tissue enhanced, 41393548.0 Intensity)
- FBP1: (group enriched, 805610255.6 Intensity)
- FBP2: (group enriched, 31651300.8 Intensity)
- FBXL5: (tissue enriched, 144265.6 Intensity)
- FCGR2B: (tissue enriched, 3930811.6 Intensity)
- FDPS: (tissue enhanced, 121673157.3 Intensity)
- FDX1: (tissue enhanced, 132728141.9 Intensity)
- FER1L5: (group enriched, 748559.2 Intensity)
- FGGY: (group enriched, 15585565.1 Intensity)
- FIGN: (tissue enriched, 104399.8 Intensity)
- FITM2: (group enriched, 13148.6 Intensity)
- FLVCR2: (tissue enhanced, 572689.5 Intensity)
- FMO2: (tissue enriched, 72873.9 Intensity)
- FMO3 (flavin containing dimethylaniline monoxygenase 3): (tissue enriched, 267729634.2 Intensity)
- FMO4 (flavin containing dimethylaniline monoxygenase 4): (group enriched, 3094361.5 Intensity)
- FMO5: (tissue enriched, 194876995.9 Intensity)
- FOXM1: (tissue enriched, 11984.6 Intensity)
- FPGS: (group enriched, 237682.6 Intensity)
- FREM3 (FRAS1 related extracellular matrix 3): (tissue enriched, 481363.1 Intensity)
- FTCD: (tissue enriched, 1163527406.6 Intensity)
- FUOM: (group enriched, 6337031.7 Intensity)
- FXYD1: (group enriched, 12681579.0 Intensity)
- GAA: (tissue enhanced, 392801304.6 Intensity)
- GALE: (group enriched, 37114138.2 Intensity)
- GALK1 (galactokinase 1): (tissue enriched, 400609332.7 Intensity)
- GALK2: (tissue enhanced, 5841423.4 Intensity)
- GALNT9: (tissue enriched, 15514.8 Intensity)
- GALT: (tissue enriched, 54799706.9 Intensity)
- GAMT: (tissue enhanced, 51141438.4 Intensity)
- GAS2: (group enriched, 1234735.9 Intensity)
- GAS2L3: (tissue enriched, 22711.2 Intensity)
- GBE1: (tissue enhanced, 228884804.5 Intensity)
- GBP4: (tissue enhanced, 3570734.1 Intensity)
- GCAT: (group enriched, 7788955.6 Intensity)
- GCDH: (tissue enhanced, 125803436.3 Intensity)
- GCGR: (tissue enriched, 22669.9 Intensity)
- GCH1 (GTP cyclohydrolase 1): (group enriched, 40665.9 Intensity)
- GCHFR: (tissue enriched, 68698986.1 Intensity)
- GCK: (group enriched, 3925416.3 Intensity)
- GCSH: (group enriched, 7770566.5 Intensity)
- GGCX: (tissue enriched, 9423065.0 Intensity)
- GHR (growth hormone receptor): (tissue enriched, 316485.7 Intensity)
- GJB1: (tissue enriched, 4224771.8 Intensity)
- GLDC: (tissue enriched, 111661809.7 Intensity)
- GLOD5 (glyoxalase domain containing 5): (group enriched, 1646143.9 Intensity)
- GLS2: (tissue enriched, 27885622.5 Intensity)
- GLTPD2: (tissue enriched, 73639.7 Intensity)
- GLUD1 (glutamate dehydrogenase 1): (group enriched, 1965089128.1 Intensity)
- GLUD2: (group enriched, 1501508.2 Intensity)
- GLYAT: (group enriched, 212989142.1 Intensity)
- GLYATL1: (group enriched, 11666296.7 Intensity)
- GLYCTK: (tissue enriched, 80619671.1 Intensity)
- GNE: (group enriched, 88428084.6 Intensity)
- GNMT: (tissue enriched, 164889410.8 Intensity)
- GP5: (group enriched, 3289541.8 Intensity)
- GPAM: (tissue enriched, 442192.8 Intensity)
- GPD1 (glycerol-3-phosphate dehydrogenase 1): (tissue enhanced, 565212936.1 Intensity)
- GPR157: (tissue enriched, 6170.8 Intensity)
- GPRC5C: (group enriched, 151993.1 Intensity)
- GPT: (tissue enriched, 131386217.3 Intensity)
- GPX2: (group enriched, 2768848.4 Intensity)
- GRB14: (group enriched, 299953.3 Intensity)
- GRHPR: (tissue enriched, 477162613.6 Intensity)
- GSTA1: (group enriched, 727816428.2 Intensity)
- GSTA2: (group enriched, 197464590.2 Intensity)
- GSTK1: (tissue enhanced, 149064546.2 Intensity)
- GSTZ1: (group enriched, 154358839.6 Intensity)
- GTF2H5: (tissue enhanced, 287812.9 Intensity)
- GUSB: (tissue enhanced, 138777553.5 Intensity)
- GYG2: (tissue enriched, 85898228.5 Intensity)
- GYPA: (group enriched, 155872.6 Intensity)
- GYS2: (tissue enriched, 58031808.2 Intensity)
- H2BK1: (tissue enriched, 225513904.9 Intensity)
- H6PD: (tissue enriched, 184098703.3 Intensity)
- HAAO: (group enriched, 357182510.5 Intensity)
- HABP2: (group enriched, 3857088.3 Intensity)
- HACL1: (tissue enhanced, 8871938.2 Intensity)
- HAGHL: (group enriched, 1138936.8 Intensity)
- HAO1: (tissue enriched, 286681557.5 Intensity)
- HAO2 (hydroxyacid oxidase 2): (group enriched, 18422875.9 Intensity)
- HDHD3 (haloacid dehalogenase like hydrolase domain containing 3): (tissue enhanced, 67183247.0 Intensity)
- HELZ2: (group enriched, 469971.8 Intensity)
- HEXIM2: (group enriched, 319277.6 Intensity)
- HGD: (tissue enriched, 93651686.8 Intensity)
- HIPK3: (group enriched, 48092.3 Intensity)
- HJV: (tissue enriched, 109465.8 Intensity)
- HMBOX1: (tissue enhanced, 595672.3 Intensity)
- HMGCL (3-hydroxy-3-methylglutaryl-CoA lyase): (tissue enriched, 73477047.8 Intensity)
- HMGCR: (tissue enriched, 8818.0 Intensity)
- HMGCS1: (tissue enhanced, 39868734.2 Intensity)
- HNF4A: (group enriched, 256383.4 Intensity)
- HNMT: (tissue enhanced, 83962437.1 Intensity)
- HOGA1: (group enriched, 25769366.3 Intensity)
- HPD: (tissue enriched, 883489261.9 Intensity)
- HPGD: (tissue enhanced, 15784966.6 Intensity)
- HPN: (tissue enriched, 4620475.2 Intensity)
- HSD11B1: (tissue enriched, 40950668.5 Intensity)
- HSD17B11: (tissue enhanced, 27704878.2 Intensity)
- HSD17B13: (tissue enriched, 233071623.2 Intensity)
- HSD17B14: (group enriched, 2143917.5 Intensity)
- HSD17B2: (group enriched, 17588141.4 Intensity)
- HSD17B4 (hydroxysteroid 17-beta dehydrogenase 4): (group enriched, 398599943.1 Intensity)
- HSD17B6: (tissue enriched, 74228037.8 Intensity)
- HSD17B7: (tissue enhanced, 1378756.1 Intensity)
- HSD17B8: (group enriched, 54428656.8 Intensity)
- HSD3B7: (tissue enhanced, 6866111.2 Intensity)
- HSF1: (group enriched, 1417841.2 Intensity)
- HYAL1 (hyaluronidase 1): (group enriched, 1081426.5 Intensity)
- IDH1: (group enriched, 768637345.6 Intensity)
- IGHV2-70D: (group enriched, 2762817.4 Intensity)
- IL18R1: (group enriched, 88505.7 Intensity)
- IL5: (tissue enriched, 851727.3 Intensity)
- INHBC: (group enriched, 7226.1 Intensity)
- INHBE: (group enriched, 1982932.1 Intensity)
- INS-IGF2: (tissue enriched, 794273.2 Intensity)
- IQGAP2: (tissue enhanced, 238514496.6 Intensity)
- ISOC2: (tissue enhanced, 16051056.0 Intensity)

Gene class: Elevated expression in liver (tissue (protein))
